Organism: Rattus norvegicus
Source: miEAA, GO Annotations indirect mature

microRNAs (3):
- rno-miR-124-3p
- rno-miR-17-5p
- rno-miR-98-5p

microRNA set: interleukin-2-mediated signaling pathway (GO:0038110)
